microRNA set: GO0070098 chemokine mediated signaling pathway
Species: Mus musculus
Database: miEAA, miRWalk GO mature

microRNAs (11):
mmu-miR-122-5p, mmu-miR-124-3p, mmu-miR-140-5p, mmu-miR-149-5p, mmu-miR-150-5p, mmu-miR-15a-5p, mmu-miR-17-5p, mmu-miR-27b-3p, mmu-miR-340-5p, mmu-miR-34b-5p, mmu-miR-9-5p
